# GO0043137 dna replication removal of rna primer

Organism: Mus musculus
Source: miEAA, miRWalk GO mature

microRNAs (2):
mmu-miR-15a-5p, mmu-miR-362-5p
